# lissencephaly 8

Organism: Homo sapiens
Source: GenCC gene-disease validity submissions

Genes (1):
- TMTC3 (transmembrane O-mannosyltransferase targeting cadherins 3): strong (autosomal recessive, Labcorp Genetics (formerly Invitae)) PMID:21956870 PMID:27773428; strong (autosomal recessive, PanelApp Australia) PMID:27773428 PMID:28973161; strong (autosomal recessive, G2P) PMID:27773428

Identifier: MONDO:0014992
